Gene set: negative regulation of cysteine-type endopeptidase activity
Species: Homo sapiens
Database: Harmonizome dataset GO Biological Process Annotations
Description: Any process that stops, prevents, or reduces the frequency, rate or extent of cysteine-type endopeptidase activity. (Gene Ontology, GO_2000117)
Link: http://amigo.geneontology.org/amigo/term/GO:2000117
Set type: biological process
Association: gene-biological process associations from curated gene annotations
Measurement: association by literature curation

Genes (77):
GPX1, TNFSF14, NAIP, ARRB2, PAK2, PAX2, LAMTOR5, POR, RAG1, HERPUD1, IFI16, VEGFA, MMP9, NLRC4, VIL1, MDM2, BCL2L12, USP47, BIRC8, SNCA, SIAH2, CD44, PRDX5, WNT9A, HGF,
GPI, MICAL1, NLE1, CRYAB, PLAUR, SFRP2, RFFL, SFN, AVP, ARRB1, PRDX3, RAF1, IGBP1, CD27, FNIP1, DNAJB6, BIRC5, SH3RF1, BIRC2, MAP2K5, IL6, RPS6KA1, GAS6, MRTFA, TRIAP1,
INTS1, BIRC7, SERPINB9, PARK7, DHCR24, TNFAIP8, CDKN2D, CSNK2A1, KLF4, NOL3, IL24, BIRC3, AKT1, RPS6KA3, SRC, XIAP, MT3, PCID2, RNF34, LEF1, DPEP1, FABP1, TFAP2B, IFI6, AQP1,
DDX3X, THBS1
